# 4-aminobutyrate degradation I

Organism: Mus musculus
Source: MouseCyc, ConsensusPathDB

Genes (2):
Abat Aldh5a1
